RPL18AP3 (Homo sapiens): relations recorded in curated interaction databases

RPL18AP3 interacts with TRIM25 (BioGRID) [PMID 29117863].